Tissue transglutaminase (TG2)
Therapeutic Target Database, clinical trial target

Gene: TGM2
Synonyms: Transglutaminase-2; Transglutaminase H; Transglutaminase C; Transglutaminase 2; Tranglutaminase 2; TTg; TGase-H; TGase-2; TGase H; TGase C; TGC; TG(C)Protein-glutamine gamma-glutamyltransferase; TG(C); Protein-glutamine gamma-glutamyltransferase 2
Class: Acyltransferase
EC number: EC 2.3.2.13
Function: Catalyzes the cross-linking of proteins and the conjugation of polyamines to proteins.

Drugs by highest clinical status
Phase 2: ZED1227
Patented: PMID26560530-Compound-54 (inhibitor); Triazole derivative 1 (inhibitor); Acyl piperidine derivative 3 (inhibitor); PMID26560530-Compound-14 (inhibitor); PMID26560530-Compound-1 (inhibitor); PMID26560530-Compound-3 (inhibitor); PMID26560530-Compound-11 (inhibitor); Chloroacetyl ester derivative 1 (inhibitor); PMID26560530-Compound-7 (inhibitor); Dipeptide analog 2 (inhibitor); PMID26560530-Compound-16 (inhibitor); Acyl piperidine derivative 2 (inhibitor); PMID26560530-Compound-34 (inhibitor); PMID26560530-Compound-48 (inhibitor); PMID26560530-Compound-4 (inhibitor); PMID26560530-Compound-25 (inhibitor); Dihydroisoxazole derivative 2 (inhibitor); PMID26560530-Compound-24 (inhibitor); PMID26560530-Compound-26 (inhibitor); PMID26560530-Compound-27 (inhibitor); PMID26560530-Compound-15 (inhibitor); Chalcone derivative 5 (inhibitor); Pyrazolodiazepine derivative 1 (inhibitor); PMID26560530-Compound-50 (inhibitor); Dipeptide analog 3 (inhibitor); PMID26560530-Compound-6 (inhibitor); PMID26560530-Compound-23 (inhibitor); PMID26560530-Compound-31 (inhibitor); Dipeptide analog 4 (inhibitor); PMID26560530-Compound-47 (inhibitor); 3-acylidene-2-oxoindole derivative 2 (inhibitor); PMID26560530-Compound-18 (inhibitor); PMID26560530-Compound-2 (inhibitor); PMID26560530-Compound-33 (inhibitor); PMID26560530-Compound-12 (inhibitor); PMID26560530-Compound-17 (inhibitor); PMID26560530-Compound-8 (inhibitor); PMID26560530-Compound-49 (inhibitor); Dihydroisoxazole derivative 1 (inhibitor); PMID26560530-Compound-35 (inhibitor); Benzotriazole derivative 1 (inhibitor); 3-acylidene-2-oxoindole derivative 1 (inhibitor); Peptide analog 52 (inhibitor); Sulfonamide derivative 9 (inhibitor); Peptide analog 54 (inhibitor); 2-alkyloxy-3-phenylethynyl-4a,5-dihydropyrido[2,3-b]pyrazine derivative 1 (inhibitor); Azachalcone derivative 1 (inhibitor); PMID26560530-Compound-5 (inhibitor); PMID26560530-Compound-32 (inhibitor); Peptide analog 53 (inhibitor); Isothiocyanate derivative 1 (inhibitor); PMID26560530-Compound-46 (inhibitor); PMID26560530-Compound-13 (inhibitor)
Preclinical: NTU281
Investigative: Guanosine-5'-Diphosphate (inhibitor)
